BCL2L2-PABPN1 (Homo sapiens): relations recorded in curated interaction databases

BCL2L2-PABPN1 interacts with ANKS6 (IntAct/BioGRID) [PMID 32296183]; APOC1 (IntAct/BioGRID) [PMID 32296183]; APOC2 (BioGRID) [PMID 32296183]; APOC4 (IntAct/BioGRID) [PMID 32296183]; ATP5PF (IntAct/BioGRID) [PMID 32296183]; BAD (BIND/IntAct/DIP/BioGRID/HPRD) [PMID 10381646, 11483855, 12115603, 15694340, 16697956, 20603619 and 2 more]; BAK1 (IntAct/BioGRID) [PMID 10381646, 25115399, 25416956, 32296183]; BAX (IntAct/DIP/BioGRID) [PMID 10381646, 17289999, 18981409, 21199865, 25115399, 28514442 and 1 more]; BBC3 (BIND/IntAct/BioGRID/HPRD) [PMID 15694340, 16697956, 28514442, 33961781]; BCL2L11 (BIND/IntAct/BioGRID/HPRD) [PMID 9430630, 9731710, 15694340, 16697956, 17289999, 21199865 and 3 more]; BHLHA9 (IntAct/BioGRID) [PMID 32296183]; BID (BIND/IntAct/BioGRID/HPRD) [PMID 15694340, 16697956, 17289999, 28514442, 33961781]; BIK (BIND/IntAct/BioGRID/HPRD) [PMID 10381646, 15694340, 16697956, 25416956, 27107012, 30217970 and 1 more]; BMF (BIND/IntAct/BioGRID/HPRD) [PMID 11546872, 15694340, 25416956, 32296183]; BNIP3 (BioGRID) [PMID 30217970]; BNIP5 (IntAct/BioGRID) [PMID 32296183]; C10orf67 (IntAct/BioGRID) [PMID 32296183]; CD79A (IntAct/BioGRID) [PMID 32296183]; CDH1 (BioGRID) [PMID 25468996]; CHODL (IntAct/BioGRID) [PMID 32296183]; CIDEB (IntAct/BioGRID) [PMID 32296183]; CISD2 (IntAct/BioGRID) [PMID 32296183]; CLDN7 (IntAct/BioGRID) [PMID 32296183]; ELAVL1 (BioGRID) [PMID 19322201]; ERGIC3 (IntAct) [PMID 32296183].
BCL2L2-PABPN1 interacts with ERVFRD-1 (IntAct/BioGRID) [PMID 32296183]; FATE1 (IntAct/BioGRID) [PMID 25416956, 32296183]; FGF14 (IntAct) [PMID 32296183]; G0S2 (IntAct/BioGRID) [PMID 32296183]; GABARAPL2 (IntAct) [PMID 20562859]; GORAB (IntAct/BioGRID) [PMID 32296183]; GPR151 (IntAct/BioGRID) [PMID 32296183]; GPX8 (IntAct/BioGRID) [PMID 32296183]; HNRNPH1 (BioGRID) [PMID 26760575]; HRK (BIND/IntAct/BioGRID/HPRD) [PMID 15694340]; IKZF1 (IntAct) [PMID 27107012]; KASH5 (IntAct/BioGRID) [PMID 25416956, 27107012, 32296183]; KCNJ6 (IntAct/BioGRID) [PMID 32296183]; LMNA (BioGRID) [PMID 24623722]; LRP10 (IntAct) [PMID 32296183]; LRRIQ1 (BioGRID) [PMID 32296183]; MGST2 (IntAct/BioGRID) [PMID 32296183]; MUC1 (IntAct/BioGRID) [PMID 32296183]; NKAPD1 (IntAct/BioGRID) [PMID 28514442]; NTAQ1 (BioGRID) [PMID 32296183]; NUP42 (BioGRID) [PMID 33961781]; PABPC1 (BioGRID) [PMID 29395067]; PABPC4 (BioGRID) [PMID 35271311]; PANX1 (IntAct/BioGRID) [PMID 32296183]; PINK1 (BioGRID) [PMID 24999239].
BCL2L2-PABPN1 interacts with PMAIP1 (IntAct) [PMID 15694340]; PPP1CA (BioGRID/HPRD) [PMID 12115603]; PRKN (BioGRID) [PMID 24999239]; PRNP (BioGRID) [PMID 36543142]; PRP4K (BioGRID) [PMID 35271311]; PRR3 (BioGRID) [PMID 32296183]; PSCA (BioGRID) [PMID 32296183]; RC3H2 (BioGRID) [PMID 30209976]; RHBDD2 (IntAct/BioGRID) [PMID 32296183]; RIMS3 (BioGRID) [PMID 32296183]; RTL10 (IntAct) [PMID 23055042]; S100B (IntAct/BioGRID) [PMID 27107012]; SAR1A (IntAct/BioGRID) [PMID 32296183]; SGPL1 (IntAct/BioGRID) [PMID 32296183]; SLC27A2 (IntAct/BioGRID) [PMID 28514442, 33961781]; SLC35C2 (IntAct/BioGRID) [PMID 32296183]; SLC35E3 (IntAct/BioGRID) [PMID 32296183]; SLC39A2 (IntAct/BioGRID) [PMID 32296183]; SLC39A6 (IntAct/BioGRID) [PMID 32296183]; STOM (IntAct/BioGRID) [PMID 32296183]; SUSD3 (IntAct/BioGRID) [PMID 32296183]; TCF4 (IntAct/BioGRID) [PMID 25416956]; TEX11 (IntAct/BioGRID) [PMID 27107012]; THOC2 (BioGRID) [PMID 26496610]; THOC7 (IntAct/BioGRID) [PMID 26496610].
BCL2L2-PABPN1 interacts with TMEM139 (IntAct/BioGRID) [PMID 32296183]; TMEM179B (IntAct) [PMID 32296183]; TMX1 (IntAct/BioGRID) [PMID 32296183]; TP53 (BioGRID) [PMID 24491548, 25115399]; TP53BP2 (IntAct/DIP) [PMID 18448430, 18719108]; TRIM25 (BioGRID) [PMID 29117863]; TRIM32 (BioGRID) [PMID 33691199]; USP2 (BioGRID) [PMID 32296183].
BCL2L2-PABPN1 is in a complex with BIK (IntAct) [PMID 14681455].